Organism: Homo sapiens
Source: Harmonizome dataset GO Molecular Function Annotations 2015
Set type: molecular function

Genes (283):
GRIN3A, TMC1, SCN1A, CHRNA6, SCN7A, CHRND, PKD2L1, TRPM5, ITGAV, CALHM4, SLC4A11, KCNE4, PKDREJ, CACNA1G, CACNA1A, LOXHD1, TRPC6, ORAI1, CNGA4, CNGA1, KCNE5, KCNV2, GAS6, KCNV1, CHRNB4,
CACNA1I, KCNH4, KCND2, TRPC4, KCNE3, KCNQ5, CACNB3, TRPV1, TRPA1, CACNG5, MS4A12, CACNG4, CALHM6, NOX1, CACNG8, TMEM63C, FKBP1B, P2RX7, KCNC3, KCND1, CATSPER4, NOX5, ANO6, NCS1, CACNG3,
CALHM2, CACNA1D, HCN3, KCNT2, GRIN2C, KCNA7, REST, KCNK7, GPM6A, KCNJ11, CACNG7, TMEM266, ITPR3, HCN4, KCNK1, KCNH5, SCN3A, P2RX2, KCNK5, SCNN1G, CACNA2D3, KCNB1, GRIN1, PIEZO1, KCNK15,
AOC3, KCNAB3, CHRNB2, KCNJ4, KCNQ2, TRPV4, CNGB3, SCN4B, TPCN2, KCNK6, CACNG2, KCNF1, RYR1, KCNK13, MTMR6, GRM7, JPH2, PDE2A, CHRNA2, KCNJ1, KCNN4, TRPV6, KCNS3, SCN4A, TRPC5,
KCNJ2, KCNN3, DENND5A, TRPV3, CCT8L2, HCN1, KCNA5, SCN3B, CACNB2, CACNA1H, STIM2, CHRNE, CHRNG, SCN5A, KCNG4, KCNK12, CACNG1, P2RX5, CHRNA4, CALHM5, KCNJ14, TMEM37, KCNE2, KCNS2, KCNJ5,
CACNA1F, TMEM38A, SCN2A, KCNIP3, HVCN1, OPRM1, SCNN1A, KCNS1, MCU, P2RX6, ASIC3, PKD1L3, PKD1L1, CNGA3, FXYD4, KCNIP2, KCNA2, KCNG3, CACNA2D4, CACNB1, TPCN1, KCNH6, PANX1, SCN9A, KCNMB3,
CACFD1, SCN1B, KCNK10, CACNG6, P2RX4, DENND5B, KCNMB1, KCNH3, TRPM1, SHROOM2, KCNJ13, TRPV2, KCNH7, CUL5, KCNMA1, GAR1, KCNC4, KCNMB2, KCNC1, MCOLN1, KCNA4, KCNN2, KCNK4, IL1RAPL1, PSEN1,
ASIC2, AOC1, TRPM7, CACNA2D1, ITPR1, KCNJ15, GRIN3B, ABCC9, HPN, KCNMB4, P2RX1, CATSPER3, KCNK16, KCNQ4, KCNJ3, SCNN1B, KCNE1, RASA3, HCN2, KCNN1, KCNQ1, TRPC3, RYR3, KCNIP4, TRPC1,
ANO1, CACNA1S, JPH3, KCNH2, TMEM38B, ASIC5, KCNA6, KCNQ3, CHRNB1, TRPM4, KCNJ16, CHRNA3, TRPM3, PKD2, ANO10, CHRNA9, KCNH1, SCN8A, KCNG1, PKD2L2, CNGA2, TRPM6, CACNA2D2, KCND3, KCNA10,
KCNIP1, CHRNA10, ASIC4, KCNG2, ITPR2, CHRNA1, CACNA1E, RYR2, SCNN1D, AQP1, ZP3, KCNJ10, CHRNA5, KCNJ12, KCNA1, KCNJ8, CATSPER1, KCNU1, KCNK3, CHRNB3, P2RX3, KCNT1, KCNA3, SCN2B, TRPV5,
CALHM1, ASIC1, CATSPER2, KCNK9, CACNA1C, CALHM3, KCNAB1, HTR3A, KCNC2, GRIN2B, KCNJ6, KCNAB2, CACNA1B, KCNK2, NALCN, PKD1, KCNJ9, KCNB2, CNGB1, SCN11A, SCN10A, TRPM8, GRIN2A, TRPC7, KCNK18,
CACNB4, PIEZO2, TMC2, HTR3B, SLC24A2, TRPM2, KCNH8, KCNK17

Gene set: cation channel activity
Catalysis of the energy-independent passage of cations across a lipid bilayer down a concentration gradient. (Gene Ontology, GO_0005261)
Link: http://amigo.geneontology.org/amigo/term/GO:0005261
